Organism: Homo sapiens
Source: miEAA, miRPathDB GO Biological process mature

microRNAs (19):
hsa-miR-101-3p, hsa-miR-130a-3p, hsa-miR-135b-5p, hsa-miR-145-5p, hsa-miR-146a-5p, hsa-miR-181a-5p, hsa-miR-18a-5p, hsa-miR-199a-5p, hsa-miR-203a-3p, hsa-miR-204-5p, hsa-miR-211-5p, hsa-miR-34a-3p, hsa-miR-34a-5p, hsa-miR-34c-5p, hsa-miR-449a, hsa-miR-452-5p, hsa-miR-4693-5p, hsa-miR-5701, hsa-miR-9-5p

microRNA set: endocardial cushion formation
